# plin

Organism: Homo sapiens
Source: Harmonizome dataset GeneRIF Biological Term Annotations
Set type: biological term
Association: gene-biological term associations from literature-supported statements describing functions of genes
Measurement: association by literature curation

Genes (8):
- ADIPOQ (adiponectin, C1Q and collagen domain containing)
- ENPP1 (ectonucleotide pyrophosphatase/phosphodiesterase 1)
- G0S2 (G0/G1 switch 2)
- INSIG2 (insulin induced gene 2)
- LIPE (lipase E, hormone sensitive type)
- PLIN1 (perilipin 1)
- PLIN4 (perilipin 4)
- PNPLA2 (patatin like domain 2, triacylglycerol lipase)
